# sulfide:quinone oxidoreductase activity

Organism: Bos taurus
Source: Gene Ontology annotations
Aspect: molecular function
Evidence codes: IBA biological aspect of ancestor; IEA electronic annotation

Catalysis of the reaction: H2S (hydrogen sulfide) + a quinone = S0 (sulfane sulfur) + a hydroquinone.

Genes annotated directly (1):
- SQOR (sulfide quinone oxidoreductase): enables, IBA; IEA

Identifier: GO:0070224
Synonyms: sulfide-quinone reductase activity; sulphide:quinone oxidoreductase activity
Parent terms: is a oxidoreductase activity, acting on a sulfur group of donors, quinone or similar compound as acceptor
